Organism: Danio rerio
Source: Alliance of Genome Resources curated wild-type expression
Aspect: zebrafish anatomy

Genes expressed here (41):
- bmp10 (bone morphogenetic protein 10): (Pharyngula:Prim-25, RNA in situ) PMID:23863480
- cdh5 (cadherin 5): (Segmentation:26+ somites, RNA in situ) PMID:17722983; (Segmentation:20-25 somites, RNA in situ) PMID:22750409; 4 more
- cyp1a (cytochrome P450, family 1, subfamily A): (Hatching:Long-pec, immunohistochemistry) PMID:21482755
- dre-mir-21-1 (microRNA 21-1): (Hatching:Long-pec, RNA in situ) PMID:23748970
- drl (draculin): (Segmentation:20-25 somites, RNA in situ) PMID:32493965
- egr1 (early growth response 1): (Larval:Protruding-mouth, RNA in situ) PMID:23748970
- etsrp (ETS1-related protein): (Segmentation:20-25 somites, RNA in situ) PMID:24984259
- fli1 (Fli-1 proto-oncogene, ETS transcription factor): (Segmentation:20-25 somites, RNA in situ) PMID:24075907; (Segmentation:20-25 somites, RNA in situ) PMID:10357891; 3 more
- flt1 (fms related receptor tyrosine kinase 1): (Pharyngula:Prim-5, RNA in situ) PMID:17722983
- fn1a (fibronectin 1a): (Segmentation:20-25 somites, RNA in situ) PMID:32493965
- gata5 (GATA binding protein 5): (Pharyngula:Prim-5, RNA in situ) PMID:10580005
- has2 (hyaluronan synthase 2): (Pharyngula:Prim-15, RNA in situ) PMID:24430697; (Hatching:Long-pec, RNA in situ) PMID:30044923; 2 more
- hey2 (hes related family bHLH transcription factor with YRPW motif 2): (Pharyngula:Prim-5, RNA in situ) PMID:17722983; (Adult, RT-PCR) PMID:29196619
- id4 (inhibitor of DNA binding 4): (Hatching:Long-pec, RNA in situ) PMID:26892463
- itga5 (integrin subunit alpha 5): (Pharyngula:Prim-5, RNA in situ) PMID:32628938
- kdr (kinase insert domain receptor (a type III receptor tyrosine kinase)): (Pharyngula:Prim-5, RNA in situ) PMID:17722983
- kdrl (kinase insert domain receptor like): (Segmentation:10-13 somites, RNA in situ) PMID:28230770; (Pharyngula:Prim-15, RNA in situ) PMID:22119054; 9 more
- klf2a (KLF transcription factor 2a): (Hatching:Long-pec, RNA in situ) PMID:29056552; (Hatching:Long-pec, RNA in situ) PMID:25625207; 1 more
- lama4 (laminin subunit alpha 4): (Pharyngula:Prim-15, RNA in situ) PMID:34568948
- lamb1a (laminin subunit beta 1a): (Pharyngula:Prim-15, RNA in situ) PMID:34568948
- lamb1b (laminin subunit beta 1b): (Pharyngula:Prim-15, RNA in situ) PMID:34568948
- lamc1 (laminin subunit gamma 1): (Pharyngula:Prim-15, RNA in situ) PMID:34568948
- lmo4la (LIM domain only 4-like a): (Pharyngula:Prim-5, RNA in situ) PMID:14516683
- mstnb (myostatin b): (Adult, RT-PCR) PMID:29196619
- myl7 (myosin, light chain 7, regulatory): (Segmentation:20-25 somites, RNA in situ) PMID:22119054
- nfatc1 (nuclear factor of activated T cells 1): (Hatching:Long-pec, RNA in situ) PMID:22119054; (Hatching:Long-pec, RNA in situ) PMID:32628938; 7 more
- notch1b (notch receptor 1b): (Hatching:Long-pec, RNA in situ) PMID:30044923; (Larval:Protruding-mouth, RNA in situ) PMID:23748970
- nppa (natriuretic peptide A): (Adult, RT-PCR) PMID:29196619; (Larval:Protruding-mouth, immunohistochemistry) PMID:16921028
- pkd2 (polycystic kidney disease 2): (Pharyngula:Prim-25, RNA in situ) PMID:35245444
- ptpn21 (protein tyrosine phosphatase non-receptor type 21): (Pharyngula:High-pec, RNA in situ) PMID:17893246
- spp1 (secreted phosphoprotein 1): (Hatching:Long-pec, RNA in situ) PMID:30044923; (Larval:Protruding-mouth, RNA in situ) PMID:23748970
- tal1 (T-cell acute lymphocytic leukemia 1): (Segmentation:14-19 somites, RNA in situ) PMID:17722983
- tcf21 (transcription factor 21): (Adult, RT-PCR) PMID:29196619
- tgfb3 (transforming growth factor, beta 3): (Pharyngula:High-pec, RNA in situ) PMID:17893246
- tie1 (tyrosine kinase with immunoglobulin-like and EGF-like domains 1): (Pharyngula:Prim-5, RNA in situ) PMID:9603430; (Hatching:Long-pec, RNA in situ) PMID:23418350
- tmem88a (transmembrane protein 88 a): (Segmentation:20-25 somites, RNA in situ) PMID:23903195; (Pharyngula:Prim-5, RNA in situ) PMID:23903195
- trpv4 (transient receptor potential cation channel, subfamily V, member 4): (Pharyngula:Prim-25, RNA in situ) PMID:35245444; (Larval:Protruding-mouth, RNA in situ) PMID:17161658
- wnt2bb (wingless-type MMTV integration site family, member 2Bb): (Pharyngula:Prim-5, RNA in situ) PMID:16799568
- wnt9b (wingless-type MMTV integration site family, member 9B): (Hatching:Long-pec, RNA in situ) PMID:29056552
- yrk (Yes-related kinase): (Pharyngula:Prim-5, RNA in situ) PMID:19504456; (Pharyngula:Prim-15, RNA in situ) PMID:19504456
- zfpm1 (zinc finger protein, FOG family member 1): (Larval:Days 7-13, RNA in situ) PMID:30611731; (Larval:Days 14-20, RNA in situ) PMID:30611731

Further genes annotated to more specific terms (16):
- alcama (activated leukocyte cell adhesion molecule a)
- aldh1a2 (aldehyde dehydrogenase 1 family, member A2)
- bmp4 (bone morphogenetic protein 4)
- cemip2 (cell migration inducing hyaluronidase 2)
- dll4 (delta like canonical Notch ligand 4)
- esama (endothelial cell adhesion molecule a)
- fzd9b (frizzled class receptor 9b)
- itgb1b (integrin subunit beta 1b)
- klf2b (KLF transcription factor 2b)
- klf4 (KLF transcription factor 4)
- mir23a-1 (microRNA 23a-1)
- nr4a2b (nuclear receptor subfamily 4, group A, member 2b)
- nrg1 (neuregulin 1)
- plcg1 (phospholipase C, gamma 1)
- prkd2 (protein kinase D2)
- rxrab (retinoid x receptor, alpha b)

Structure: endocardium
Layer that lines the lumen of the heart.
Identifier: ZFA:0001320
Parent terms: is a anatomical entity; is a portion of tissue; part of heart
Child terms with annotated genes: endocardial cushion (4); atrial endocardium (7); ventricular endocardium (7); atrioventricular canal endocardium (16); endocardial ring (2)
